Organism: Sus scrofa
Source: Gene Ontology annotations
Aspect: biological process
Evidence codes: IEA electronic annotation; ISS sequence or structural similarity

Genes annotated directly (4):
- TMEM97 (transmembrane protein 97): involved in, IEA
- APOE (apolipoprotein E): involved in, IEA
- PGRMC1 (progesterone receptor membrane component 1): involved in, ISS; IEA
- RXRA (retinoid X receptor alpha): involved in, IEA

GO term: positive regulation of lipoprotein transport
Any process that activates or increases the rate or extent of lipoprotein transport.
Identifier: GO:0140077
Parent terms: is a positive regulation of protein transport; is a regulation of lipoprotein transport
Regulates: positively regulates lipoprotein transport
